Organism: Rattus norvegicus
Source: Alliance of Genome Resources disease annotations
Evidence codes: IEA electronic annotation

Associated genes (1):
- Rb1 (RB transcriptional corepressor 1): implicated via orthology, IEA based on RB1 (Hsa)

Disease: familial retinoblastoma
Identifier: DOID:4648
Synonyms: familial retinoblastomas; hereditary retinoblastoma; hereditary retinoblastomas
Parent terms: is a retinoblastoma
